Elevated urinary delta-aminolevulinic acid
Homo sapiens, Human Phenotype Ontology gene annotations

An increased concentration of 5-aminolevulinic acid (CHEBI:17549) in the urine.

Identifier: HP:0003163
Parent terms: is a Abnormal urinary organic compound level

Genes with this phenotype in their diseases (5):
- ALAD (aminolevulinate dehydratase): porphyria due to ALA dehydratase deficiency (OMIM:612740, 1/1)
- CPOX (coproporphyrinogen oxidase): Hereditary coproporphyria (ORPHA:79273, very frequent); hereditary coproporphyria (OMIM:121300, 4/6)
- FAH (fumarylacetoacetate hydrolase): tyrosinemia type I (OMIM:276700)
- HMBS (hydroxymethylbilane synthase): acute intermittent porphyria (autosomal dominant) (OMIM:176000); Acute intermittent porphyria (ORPHA:79276, very frequent)
- PPOX (protoporphyrinogen oxidase): variegate porphyria (OMIM:176200, 5/5); Variegate porphyria (ORPHA:79473, frequent)
